aminopeptidase activity
Saccharomyces cerevisiae S288C, Gene Ontology annotations

Catalysis of the hydrolysis of a single N-terminal amino acid residue from a polypeptide chain.

Identifier: GO:0004177
Parent terms: is a exopeptidase activity
Child terms with annotated genes: initiator methionyl aminopeptidase activity (2); cysteine-type aminopeptidase activity (1); metalloaminopeptidase activity (10)
Aspect: molecular function
Evidence codes: EXP inferred from experiment; IBA biological aspect of ancestor; IDA direct assay; IEA electronic annotation; IMP mutant phenotype

Genes annotated directly (12):
- APE4 (aspartyl aminopeptidase): enables, IDA PMID:16367759; IEA
- STE13 (Ste13p): enables, IDA PMID:6339075
- AAP1 (arginine/alanine aminopeptidase): enables, IMP (part of proteolysis) PMID:8100228; IEA
- APE3 (aminopeptidase Y): enables, IDA PMID:8175799; IMP PMID:8175800; IEA
- MAP2 (methionine aminopeptidase): enables, IBA
- LAP3 (bleomycin hydrolase): enables, IBA
- FRA1 (aminopeptidase P): enables, IEA
- YDR415C (putative aminopeptidase): enables, IEA
- APE1 (metalloaminopeptidase APE1): enables, EXP PMID:19185714; EXP PMID:363165; EXP PMID:3890752; EXP PMID:5147; 2 more
- ICP55 (aminopeptidase): enables, IDA (has input NFS1) PMID:19720832; IMP (has input NFS1) PMID:19720832; IMP PMID:19837041; IBA
- APE2 (metallo-aminopeptidase): enables, IEA
- LAP2 (bifunctional aminopeptidase/epoxide hydrolase): enables, IDA PMID:10574934; IBA

Further genes annotated to more specific terms (3):
MAP1 TMA108 YFR006W
